# negative regulation of Lewy body formation (GO:0140123)

Organism: Homo sapiens
Source: miEAA, GO Annotations indirect mature

microRNAs (13):
hsa-let-7b-5p, hsa-miR-145-5p, hsa-miR-26a-5p, hsa-miR-34a-5p, hsa-miR-3606-3p, hsa-miR-4282, hsa-miR-4698, hsa-miR-513a-3p, hsa-miR-513c-3p, hsa-miR-548c-3p, hsa-miR-607, hsa-miR-6080, hsa-miR-8063
